# Arrhythmias cardiac

Organism: Mus musculus
Source: miEAA, MNDR precursor

microRNAs (1):
- mmu-mir-92a-2
